microRNA set: regulation of insulin secretion involved in cellular response to glucose stimulus (GO:0061178)
Species: Mus musculus
Database: miEAA, GO Annotations indirect mature

microRNAs (84):
mmu-miR-1896, mmu-miR-466k, mmu-miR-340-5p, mmu-miR-298-5p, mmu-miR-709, mmu-miR-1195, mmu-miR-149-5p, mmu-miR-150-5p, mmu-miR-138-5p, mmu-miR-203-3p, mmu-miR-105, mmu-miR-669b-5p, mmu-miR-344e-3p, mmu-miR-1912-3p, mmu-miR-466f-3p, mmu-miR-1199-5p, mmu-miR-3106-5p, mmu-miR-544-3p, mmu-miR-744-5p, mmu-miR-1936, mmu-miR-451a, mmu-miR-706, mmu-miR-143-3p, mmu-miR-344d-3p, mmu-miR-543-3p,
mmu-let-7b-5p, mmu-miR-291a-3p, mmu-miR-181a-5p, mmu-miR-3089-5p, mmu-miR-363-5p, mmu-miR-466d-5p, mmu-miR-466l-3p, mmu-miR-211-5p, mmu-miR-3085-3p, mmu-miR-302d-3p, mmu-miR-129-5p, mmu-miR-210-3p, mmu-miR-302a-3p, mmu-miR-5098, mmu-miR-302b-3p, mmu-miR-590-3p, mmu-miR-17-5p, mmu-miR-136-5p, mmu-miR-574-5p, mmu-miR-3082-5p, mmu-miR-1981-5p, mmu-miR-758-3p, mmu-miR-741-3p, mmu-miR-712-5p, mmu-miR-362-5p,
mmu-miR-1971, mmu-miR-5135, mmu-miR-762, mmu-miR-34b-5p, mmu-miR-295-3p, mmu-miR-290a-5p, mmu-miR-129-2-3p, mmu-miR-3098-3p, mmu-miR-186-5p, mmu-miR-204-5p, mmu-miR-3064-5p, mmu-miR-324-3p, mmu-miR-546, mmu-miR-294-3p, mmu-miR-155-5p, mmu-miR-129-1-3p, mmu-miR-24-3p, mmu-miR-466l-5p, mmu-miR-145a-5p, mmu-miR-292a-5p, mmu-miR-22-5p, mmu-miR-190a-5p, mmu-miR-5127, mmu-miR-466i-5p, mmu-miR-5101,
mmu-miR-1904, mmu-miR-5119, mmu-miR-703, mmu-miR-124-3p, mmu-miR-541-5p, mmu-miR-410-3p, mmu-miR-466h-3p, mmu-miR-7b-5p, mmu-miR-9-5p
